Organism: Caenorhabditis elegans
Source: Gene Ontology annotations
Aspect: cellular component
Evidence codes: IBA biological aspect of ancestor; IDA direct assay; IEA electronic annotation; ISS sequence or structural similarity

Genes annotated directly (15):
- aex-6 (small monomeric GTPase): located in, IDA PMID:16571673
- arl-8 (ADP-ribosylation factor-like protein 8B): located in, IDA PMID:20547129
- cat-1 (Major facilitator superfamily (MFS) profile domain-containing protein): located in, IDA PMID:9870940
- cho-1 (High-affinity choline transporter 1): located in, IDA PMID:16763028
- dpy-23 (AP-2 complex subunit mu): is active in, IBA | located in, IDA PMID:19047463
- lnp-1 (Endoplasmic reticulum junction formation protein lunapark;Endoplasmic reticulum junction formation protein lunapark-1): located in, IDA PMID:18279315
- mfsd-6 (Major facilitator superfamily associated domain-containing protein): located in, IDA PMID:26079877
- rab-3 (Ras-related protein Rab-3): is active in, IBA | located in, IDA PMID:9334382
- rbf-1 (Rabphilin-1): located in, IDA PMID:11717359; IEA
- snb-1 (Synaptobrevin-1): located in, IDA PMID:16466809; IDA PMID:16844789; IDA PMID:9412487
- sng-1 (Synaptogyrin homolog 1): is active in, IBA | located in, IDA PMID:11514616
- snt-1 (C2 domain-containing protein;Synaptotagmin-1): located in, IDA PMID:8391930; IEA
- unc-17 (Vesicular acetylcholine transporter unc-17): located in, IDA PMID:8342028
- unc-26 (Synaptojanin): located in, IEA; ISS PMID:10931870
- unc-47 (Vesicular GABA transporter): located in, IDA PMID:9349821

Genes annotated directly: located in, IEA (5):
- lgc-46 (putative ligand-gated ion channel 46)
- snn-1 (ATP-grasp domain-containing protein)
- sph-1 (MARVEL domain-containing protein)
- sup-1 (Protein SUP-1)
- unc-57 (Endophilin-A homolog)

Genes annotated directly: is active in, IBA (7):
- C18B2.5 (G domain-containing protein)
- snpn-1 (SNAPIN protein homolog)
- syx-17 (t-SNARE coiled-coil homology domain-containing protein)
- syx-7 (t-SNARE coiled-coil homology domain-containing protein)
- unc-11 (Phosphatidylinositol-binding clathrin assembly protein unc-11)
- unc-41 (Putative stoned B-like protein)
- Y57G11C.22 (PRKCA-binding protein)

Further genes annotated to more specific terms (15):
- vglu-2 (Major facilitator superfamily (MFS) profile domain-containing protein)
- cla-1 (Protein clarinet)
- snt-2 (Synaptotagmin 2)
- dop-3 (Dopamine receptor 3)
- slc-17.1 (Sialin)
- sam-4 (BLOC-1-related complex subunit 5)
- mctp-1 (C2 domain-containing protein)
- DH11.5 (C2 domain-containing protein)
- flwr-1 (Calcium channel flower)
- clic-1 (Clathrin light chain)
- snt-5 (C2 domain-containing protein)
- snt-3 (C2 domain-containing protein)
- unc-13 (Phorbol ester/diacylglycerol-binding protein unc-13;Protein kinase C)
- vglu-3 (putative vesicular glutamate transporter vglu-3)
- eat-4 (Major facilitator superfamily (MFS) profile domain-containing protein;putative vesicular glutamate transporter eat-4)

GO term: synaptic vesicle
A secretory organelle, typically 50 nm in diameter, of presynaptic nerve terminals; accumulates in high concentrations of neurotransmitters and secretes these into the synaptic cleft by fusion with the 'active zone' of the presynaptic plasma membrane.
Identifier: GO:0008021
Parent terms: is a exocytic vesicle; part of presynapse
Child terms with annotated genes: synaptic vesicle membrane (22)
